# SNU46

Organism: Homo sapiens
Source: Harmonizome dataset DepMap CRISPR Gene Dependency
Set type: cell line
Association: gene-cell line associations by sensitivity of cell line to gene knockdown
Measurement: relative cell proliferation

cell line derived from upper_aerodigestive_tract (Cancer Cell Line Encyclopedia)

Genes (952):
PROM1, S1PR5, MOSPD1, CTNNAL1, ZNF541, UBTD2, STYK1, CAMKK1, CREBL2, PCDHGC4, AGTR2, CADM2, PLXND1, LNPEP, LCTL, SETD6, VSTM2L, CDON, DNER, CIMAP1B, TJP2, PANX2, THBS4, CHL1, MSRA,
CALHM5, CCR9, DPEP3, IZUMO3, OR10H3, AVPI1, SLC16A8, TGM2, N4BP2L2, ADGRF4, COL6A6, POU3F4, KIAA0930, ARMCX1, SLITRK6, L3MBTL4, SRR, GPRIN1, ARFGEF3, OPTC, NR2F6, DLC1, TREX1, NECAP1, ZNF518B,
NHLRC1, SNPH, GHR, TRIM59, CMBL, REEP6, OR10J1, GARNL3, FAM217B, MUC4, FAM151A, SPMIP2, MFAP2, PARD3B, MAGEE1, FSD1L, DEPDC1B, PARPBP, JAKMIP2, RAB11FIP1, UPK3A, IRAK3, FLT1, LEPROTL1, ABTB2,
PLEKHJ1, ONECUT3, NQO1, TYSND1, KDM6B, ZNF8, ATCAY, LRFN3, PBOV1, EVX2, VWA5B2, GRIA2, DLGAP4, FOXN2, GRM1, RTN4, HDAC6, PAXX, RADX, OR5A2, BST2, PAIP2B, ST7, BTN3A3, LYVE1,
CHID1, ADGRB1, CYSLTR2, ROBO1, SPHK1, GH2, HPSE, HPN, LMTK2, FUNDC2, FCRL5, PTCHD1, OR2K2, SLC18A1, CNTN6, CNMD, KRT20, ADGRL3, CAMK1D, UBQLNL, MELK, TMEM117, OR51Q1, OTUD7A, PTGES2,
COL20A1, SH3BP4, ZNF562, SESN1, UTF1, THSD4, CIITA, ACOT6, RASAL3, HSDL1, IDH3G, CCDC17, C9orf72, CKB, CSRNP1, CPLX3, CHRNA10, CD8A, GRXCR2, GPSM1, BTN3A1, GRPEL2, PLK3, PROC, WNT6,
SAP30L, EPS8, TRIM17, FOXL1, MARK1, PPFIA2, ZNF454, HOXB8, FAN1, SNX12, NAALAD2, CD6, SIRPB2, EXD3, MBIP, IFT25, WNT3A, TK2, ZNF286A, LYPLAL1, L3HYPDH, LILRB1, PUM2, KLK7, DPF1,
CD99L2, GALNT8, ARHGEF33, CORO1A, WWP1, RECQL, PCDH19, UBD, MTFP1, LOXHD1, ENTPD3, OTUB2, LRRC27, ADAM7, MARVELD3, PCED1A, NOL3, MMP13, CDC42SE2, MANEAL, NOG, DRGX, PPP2R5B, ARHGEF10, P2RX2,
ATRAID, APC2, IGFBP3, KANK1, MOB3B, ZNF106, AASS, TMBIM4, C9, CDH17, KALRN, LGALS3, PKDCC, TRMO, ST3GAL5, TRAK1, USP13, NRG4, OR9G4, TRIM14, VASN, KRTAP10-10, CDK2AP1, IL1RAPL1, DEDD,
OR4K14, MGAT5, MGAT3, NDFIP2, NEURL1B, EGFLAM, PLSCR4, PACRG, DEFB135, RXRA, CALML4, STC2, TCP11, GFRA4, SEMG2, SP7, DNAJC4, RASD2, TTC19, FN3K, DGAT2, SLC5A5, DSG1, BEST4, INSYN1,
HS3ST4, SNX29, HR, TTLL6, ZNF575, RP1, IFFO1, MYL2, SIPA1, ANKZF1, CLDN19, HDHD2, NIPSNAP3A, ZNF148, H1-0, PTCH2, PTPRM, PARM1, DNHD1, AKAP13, RBM44, PRAMEF4, ARHGEF28, GNRHR, KCNAB3,
CSMD1, QSOX2, SLC35E4, KLF4, CLEC2D, UBAC2, PRSS57, MMEL1, CASKIN2, MAPK15, UGT1A1, GLI3, FGFBP3, TMEM235, VEPH1, CASP6, GABPB2, DCHS2, HLA-DQA1, MAGEC1, DDHD2, MS4A15, MOGAT3, LIPM, PLEKHG7,
DNAAF6, DLX3, NUDT10, HOXB7, GZMM, CST3, EFHC1, FSTL3, BNIP5, MAGEB2, GUCD1, TMTC2, LRRC8E, LAMC1, LRRN3, BFSP1, PRSS33, TUSC2, AQP3, CDKN2B, GRM7, TNFRSF21, KLHDC8A, ZFR2, AKAP11,
PNMA2, CALHM6, FGF18, SMCO3, P2RX3, TAS2R42, GSTZ1, CCDC74A, ADAMTSL2, SLC31A2, SYT8, OR52H1, PRRC2B, TEK, S100A14, UQCC6, KCNG2, UGGT2, TTL, GPR171, DHRS4, SERPINA4, AKR1D1, OS9, MYEF2,
CLDN11, TNFRSF10A, HEXB, ZNF444, EMC10, TMEM270, PIRT, FAM216B, SLC41A3, PRTN3, FAM81A, HSPB6, ZNF532, COL23A1, SAXO5, HEY2, SLC39A3, FAM227B, TSPAN14, DCTPP1, PKLR, SLC5A2, ZFHX4, KIAA0232, SYNGAP1,
HTR3E, SEPTIN10, KIF21B, PPP3R1, PCDHB6, LRCH4, ADCY2, FEZF2, PTGIR, C8orf88, TAFA1, SOCS6, PLEKHG5, AGTPBP1, MORN1, SOWAHD, OAS3, HEATR4, NXNL2, PCED1B, APOH, GLTPD2, IDO1, TLE5, GRAMD4,
RDH14, FGA, ALG12, TMOD2, LIX1, MYDGF, SLC4A11, CRYZL1, C12orf60, MYO9B, DRAM2, OR2D2, DYNC1I1, HAS2, LCK, ATP2B4, RET, OR2J2, CACFD1, KRT28, PI15, MBD3L1, ABCB4, PCDHB2, HTRA1,
MTMR11, PPP1R3E, ERICH1, CPXM2, GLYATL3, CISD1, RNF135, STX11, C9orf50, OR1N1, ZNF469, SCRT2, TMEM207, MEIOC, ZXDB, PHLDA1, NPHP1, POU5F2, TAL1, OR52D1, ADH4, OSBPL5, SYTL4, FGF12, LARP1B,
PCDHB15, NLRP9, HEPACAM2, EFNA2, GLB1L, CHGA, SERPINA10, GBP4, BTBD10, IFT56, GPR32, MTNR1B, TIAM1, PSG2, DHRS3, RAB38, SLC44A3, EDEM2, KLRF1, E2F5, ABHD2, TLR9, STARD9, PLCE1, GAD1,
PLOD3, GDF3, SDC3, LRP4, MUC15, USB1, AP1S3, SH3GLB2, ZIK1, THEM5, CARD6, DOP1A, SCN1A, IGFBP4, CCDC62, BMP2, AK9, TNNC1, OR7E24, TSC22D1, SLITRK1, SPSB4, NCR1, SLC5A1, EEF1AKMT4,
CYP26C1, ADAM33, RAB39B, ERLIN2, MFNG, RNF148, ZBTB8A, ODAD3, TTPAL, SFXN5, DNAH14, SPPL2C, TNNI1, RAB11FIP2, GALNT14, ELAPOR2, HEPHL1, NUFIP2, CYP3A5, SPATA24, MN1, AP3S2, CYP3A4, PDC, HILPDA,
CASKIN1, MSH4, MEIOB, TMPRSS11F, ANGPTL1, CXCL16, PGAP4, ANKRD53, SORL1, KIR3DL1, GJA9, CD44, SYN3, CHN2, LGR6, PID1, PZP, HFM1, CACNG8, MS4A10, ATP5MK, KRTAP13-3, EPHA4, ANKRD27, ZNF491,
EPHB4, STEAP2, CTSF, TNS2, KRT82, C15orf62, CNTN4, AK3, NRGN, LHX6, SLC4A3, KISS1R, ZIC4, AKAP6, AP5M1, HOXD13, CYBA, LCNL1, DOCK9, SGK3, CKM, PARP10, MST1R, HSPA6, SLC8A1,
SGCE, H4C7, CA13, TRMT11, KRT222, CLHC1, CTF1, KIAA1586, NR1H3, TNFSF9, NPNT, GALR3, P2RX4, WNK3, IL17REL, KLF9, ZNF141, GSTO2, KIF1B, DNASE1L3, USH2A, PRTFDC1, SMIM21, PCDH12, TSPAN2,
MTCL2, JPH2, PDHX, PRCD, ITIH6, PLPP4, FAM170A, SOX2, LMBR1, CD1A, OTUD6A, ZNF765, JRKL, C9orf85, ENTR1, NUDT16L1, OR5M9, NTF3, MAFF, UBE2U, SLMAP, HSD11B2, UCK2, RBP7, UNC80,
PIM3, NAA38, OR10A7, ARSA, TNN, SLC18A2, STX2, ADAMTS5, TEKT2, FAM86B2, STAC, ZNF331, RAPGEF3, DLX1, CC2D2A, IGF2, CHI3L1, SMIM13, MEX3A, PKN1, ZBED4, MT1M, NKAIN4, ADGRE5, HNRNPUL2,
NANOS2, CCDC136, DBX2, SLC5A7, SPG7, SATL1, FARP2, TRIB3, FKBP7, DECR2, GOLGA5, CALML5, ZNF501, DRP2, IGF2R, INSC, MTMR8, MYRIP, KCNC1, OR2D3, ZNF607, SH3D19, RYR2, IZUMO1, DNAH10,
SPAG4, ASB1, PADI2, TTLL9, TBC1D2B, EEF1D, KCNJ9, C1QTNF8, OR51D1, HEXD, MATN3, NAP1L2, VSIG8, ATP13A1, TMEM132A, DYRK4, DLGAP5, TBX1, DEFB129, ASXL3, CDC50B, GPR158, MANBAL, SLC12A4, C2orf68,
ZNF280D, DNAAF11, SYCP2L, ZKSCAN3, ACTRT3, BTBD17, OR2C1, C5orf47, GNAQ, ITPRID1, MOXD1, NIPAL2, SLC25A27, SEL1L2, OR10Z1, CCDC125, PSAPL1, PTH, NCKAP5L, EFCAB7, BMP2K, TK1, PADI3, C3, PDZRN4,
RAB3IP, RLN1, PIWIL2, BEAN1, TMPRSS2, OPHN1, MSN, LTN1, ZSWIM4, EDEM3, YBX2, SNAP29, UBE3C, GDPD2, UBE2E1, SFT2D3, KIF20B, AWAT2, SPINK13, NRXN1, BPIFB1, SVEP1, HNRNPUL1, MCIDAS, MITD1,
ZNF425, CA4, ACTR3C, ZNF547, SRGAP1, HRAS, SYCE1L, TMEM161A, HDGFL3, BCAS3, TMEM71, BOC, CCNDBP1, SLC35F2, RBM23, TRIM77, IBSP, SLCO4A1, CLU, TCTA, TMEM176B, CCL25, OR8B2, CAAP1, LYPD4,
ITGAX, RPL10L, GRK5, PTGFRN, GRIN3B, CXCL14, CCNA1, SSH1, OR6B1, ERMP1, PGAP6, HTRA4, OR9I1, DYDC2, CIMIP4, ITCH, TEX12, THAP6, TPST2, AKR1B15, ERCC5, TREX2, SLC37A1, PON3, LHPP,
OR4S2, CD3D, USP6, UQCC4, PLXNC1, C5orf15, C11orf65, KDELR1, EMC9, FAM168B, TOR1AIP2, TNFRSF9, PTK2B, HIKESHI, HJV, NUP62CL, DAZAP2, SLFNL1, LRRTM1, MXD4, GOLM1, SMOC2, OR10H2, PPP1R26, CIRBP,
KCNT2, CEBPD, HIF1A, ACBD6, BBS12, TBC1D10B, SV2B, NME5, TULP1, FADD, RAB40A, TNNI3K, TRIM8, IL2RB, LAP3, IFNW1, MYH14, VCPKMT, ZNF837, BCL2L10, TMEM63A, C3orf62, VAMP1, RAB33B, PRSS54,
KCNG4, DLK1, MCC, NLRP10, CEP97, NOCT, IL7R, M6PR, OTOF, GPR137C, NCKIPSD, PAFAH1B2, SNN, ZNG1A, SLC5A10, ARFGEF1, GDAP2, NAV1, IL32, TMEM182, PCDHGA8, OR5M3, AKT1, EXTL2, STK32A,
CPNE5, HPCAL1, KIR3DL3, SPINT1, IQCF3, EPHA2, SLC18B1, PLPPR3, LRRC71, NEUROG1, DDX53, G6PC1, CALHM4, H3C12, CNNM1, PTCHD4, TBC1D24, B3GALT2, TIFA, TGM5, IDUA, RTL1, DAAM1, HAVCR2, OR4K17,
RHBDF1, NLRP14, CDRT15L2, ITFG1, ARHGAP15, HLA-DQA2, ZNF135, UPK2, MSH2, OR5M1, CCDC149, SYNGR3, DSP, RIDA, MPDU1, SLC24A1, CFAP61, GALE, ZNF521, HPGDS, ASCL1, GPR161, HOXB4, FOXO3B, ZNF517,
BAG3, CEACAM1, ZNF770, C2CD2, H2BC1, KCNH3, ARHGEF11, MTNAP1, GRIK4, PDE10A, CCL14, CNTN3, ZNF132, GCFC2, FLNA, ALDH5A1, ABCG5, RFX5, DCD, SLC24A5, SLC17A1, TMEM200A, NUCB1, MOCOS, MMP7,
SEMA3F, CZIB

Link: https://depmap.org/portal/cell_line/ACH-000500
